# Hypoplastic right heart syndrome

Organism: Homo sapiens
Source: Enrichr library Rare Diseases GeneRIF Gene Lists
Set type: genes associated with a disease
Resource: https://www.ncbi.nlm.nih.gov/gene/about-generif

Genes (14):
OFD1, NKX2-5, MYH6, GATA4, TNNI3, HAND2, NPPA, NPPB, HAND1, SMYD1, NOTCH1, CDH2, GJA1, RBFOX2
